Organism: Homo sapiens
Source: ChEA3 tissue library, urinary
Content: genes co-expressed with the factor in samples of this tissue

Co-expressed genes (300):
SETP5 ZNF628 AL358852.1 LA16C-306E5.1 CYB5D2 ETV2 ZNF324B RP11-493E3.2 HES7 USP12PX SAXO1 AL022578.1 NMNAT1P5 OR52J2P AD000671.6 REXO1L12P IGLVIV-65 PPP1R26P4 RP11-475E11.9 AC004066.2 RFPL4AP1 PMS2P7 NDUFS7 RP11-66N5.2 RP11-109L13.5
Z95114.7 CH17-39B16.2 DBP RP11-49P4.7 PMS2P2 RPL12P39 U91328.2 C19orf48P RP11-540D14.8 SNHG32 GXYLT1P2 ZSWIM2 MTND4LP30 FAM221B CLDND2 CTD-2554C21.1 RP11-262M14.2 DIRC1 AC104389.2 SPATS1 AC005559.3 FGF6 HSPE1P5 RPS3AP41 RP11-481H12.1
TMC5 CYLC1 RP4-575N6.2 RP4-808O4.2 TRAV13-2 GPR62 RFESD RP3-407E4.3 RP11-584P21.4 ABCB5 RP11-76E16.2 RP11-257K9.8 RP11-201K10.3 RP11-24M17.5 RP11-342F17.2 RP3-468K18.7 RP11-1099M24.8 CUL1P1 CTD-2192J16.24 MARK2P6 MTND2P16 C2CD4B BPIFA3 RP11-529A4.12 RBM14-RBM4
CTC1 RP11-435I10.5 RP11-119H12.5 SDR42E2 RP11-229P13.27 AC009517.2 HOXB1 TCF3P1 CTD-2560C21.1 AOC4P RAC1P1 MADCAM1 PAGE4 C19orf67 AP000857.2 RAP2CP1 CENPCP1 CTD-2515H24.1 CTD-2006C1.13 C12orf57 EHD1 RPE65 OPALIN RP11-701H24.9 CYP11B2
RP11-196G11.1 RP5-890O15.3 LIN37 BORCS6 H2BC6 GOLGA6B AC104389.1 AC078899.3 UBAP2 RP11-236P24.1 GOLGA6L3P LTC4S KNCN CATSPER3 NDUFA5P8 RP11-345J4.3 CBX3P9 TMUB2 BOLA1 RP11-210K20.6 EEF1A1P33 ZBED8 RP11-54F2.1 WBP1 MAGED4
CYP2T1P RP11-259P6.3 CTD-2553L13.7 Z83313.1 HSPB3 C19orf44 SEPTIN7P9 MRPS28 RPL21 TPMTP1 CTC-429P9.4 ZNF75A CTD-3222D19.2 MOSPD3 COQ10BP2 ING1 H3C6 TMEM253 SCAND3 DPP9 MPL PABPC1P12 RP11-490H24.5 C17orf78 SLC22A10
MAP3K11 MORN5 AC010522.1 ZNF784 SUMO2P17 ACTL10 PROCA1 RP11-255B23.1 FSCB HTATSF1P1 UST TEKTIP1 FUT7 TEX22 H4C9 HYAL3 SLC2A4RG KLF4P1 MIEF2 HOXD12 WRAP53 MRPL55 DNAJC30 BIN3 CTD-2105E13.6
TRADD TMEM179B CDNF AC004980.7 RP11-178C3.8 RPL21P120 GAS2L1 FIZ1 C8orf82 NEK8 FP325331.1 LNP1 ACTN4 ZNF524 SPHK2 FAM90A17 SHARPIN UBXN6 ELL FDXACB1 GADD45B LRFN3 DEFA3 SPATA32 TUT1
MXRA5Y GPR137 TMEM187 BCAR1 CCNK TPRN FAM174A CCNL1 EPM2A ARSA AC018892.9 TSC22D4 CASP5 CTD-2021A8.2 MYBPH UBQLN4P1 HPGDS CPTP ATF5 TMPRSS5 C16orf86 MAEA NFIC NUDT18 ZBTB7A
CLEC3B CSRP3 DPY19L2P3 DDA1 ABHD16B EVI5L THAP8 PRX TUSC1 C11orf91 RP11-1084J3.1 NCOR2 TOLLIP ANKRD34A CTF1 AC004386.4 PRDM8 NAPRT CITED4 TAF6L TLE5 PAK4 ABHD8 VN1R2 GNA11
GLTPD2 ZNF865 MEPCE FAM174C PPP1R16A DPP7 MYPOP MRPL34 SOD3 INO80B RAB11B FCGR2A H2BC7 CSKMT F8A1 ETHE1 CEP170B TICAM1 PCSK1N NPIPB7 TMEM143 RP11-618N24.1 HACL2 REXO1 LAMP1
FRS3 C17orf67 PXN HES5 TMEM107 NUDT8 ANTKMT ZNF565 TBC1D17 COTL1 TRIM26 AKT1S1 C1orf122 GPAA1 ZGPAT SPATA2 CISD3 FAM86GP SLC45A1 PITPNM1 FN3K NRL SCAMP2 ABHD17A MTERF2

Transcription factor: ZNF575 (zinc finger protein 575)
